# CHARGE syndrome ORPHA:138

Organism: Homo sapiens
Source: Enrichr library Orphanet Augmented 2021
Set type: genes associated with a disease
Resource: http://www.orphadata.org/

Genes (102):
- SRCIN1 (SRC kinase signaling inhibitor 1)
- CXXC4 (CXXC finger protein 4)
- PPP1R9A (protein phosphatase 1 regulatory subunit 9A)
- RIMS2 (regulating synaptic membrane exocytosis 2)
- ADGRV1 (adhesion G protein-coupled receptor V1)
- AGAP1 (ArfGAP with GTPase domain, ankyrin repeat and PH domain 1)
- NEBL (nebulette)
- WNK3 (WNK lysine deficient protein kinase 3)
- ERC2 (ELKS/RAB6-interacting/CAST family member 2)
- HS6ST2 (heparan sulfate 6-O-sulfotransferase 2)
- PPM1E (protein phosphatase, Mg2+/Mn2+ dependent 1E)
- GRID2 (glutamate ionotropic receptor delta type subunit 2)
- MAGI1 (membrane associated guanylate kinase, WW and PDZ domain containing 1)
- ZNF462 (zinc finger protein 462)
- MAP2 (microtubule associated protein 2)
- ARFGEF3 (ARFGEF family member 3)
- GABRB3 (gamma-aminobutyric acid type A receptor subunit beta3)
- VANGL2 (VANGL planar cell polarity protein 2)
- ANK3 (ankyrin 3)
- PLEKHA5 (pleckstrin homology domain containing A5)
- AFDN (afadin, adherens junction formation factor)
- KIF1B (kinesin family member 1B)
- PHF21B (PHD finger protein 21B)
- CECR2 (CECR2 histone acetyl-lysine reader)
- GPM6B (glycoprotein M6B)
- SLC35F1 (solute carrier family 35 member F1)
- PGAP1 (post-GPI attachment to proteins inositol deacylase 1)
- CDON (cell adhesion associated, oncogene regulated)
- ATRNL1 (attractin like 1)
- GREB1 (growth regulating estrogen receptor binding 1)
- HCN4 (hyperpolarization activated cyclic nucleotide gated potassium channel 4)
- FZD3 (frizzled class receptor 3)
- PCDHA10 (protocadherin alpha 10)
- BMP7 (bone morphogenetic protein 7)
- KIF21A (kinesin family member 21A)
- NBEA (neurobeachin)
- FAT3 (FAT atypical cadherin 3)
- CSRNP3 (cysteine and serine rich nuclear protein 3)
- CLVS2 (clavesin 2)
- SEMA3E (semaphorin 3E)
- DPYSL5 (dihydropyrimidinase like 5)
- PCDHA13 (protocadherin alpha 13)
- CXADR (CXADR cell adhesion molecule)
- KIAA1549 (KIAA1549)
- SALL3 (spalt like transcription factor 3)
- WNK2 (WNK lysine deficient protein kinase 2)
- PTK2 (protein tyrosine kinase 2)
- GAREM1 (GRB2 associated regulator of MAPK1 subtype 1)
- ALMS1 (ALMS1 centrosome and basal body associated protein)
- MARK1 (microtubule affinity regulating kinase 1)
- PCDHA12 (protocadherin alpha 12)
- KCNQ2 (potassium voltage-gated channel subfamily Q member 2)
- SOX2 (SRY-box transcription factor 2)
- KIF1A (kinesin family member 1A)
- POU2F1 (POU class 2 homeobox 1)
- ZDHHC22 (zDHHC palmitoyltransferase 22)
- EPHA7 (EPH receptor A7)
- FAXC (failed axon connections homolog, metaxin like GST domain containing)
- LINGO1 (leucine rich repeat and Ig domain containing 1)
- BPTF (bromodomain PHD finger transcription factor)
- MAGI3 (membrane associated guanylate kinase, WW and PDZ domain containing 3)
- ABI2 (abl interactor 2)
- CACNA1B (calcium voltage-gated channel subunit alpha1 B)
- DZIP3 (DAZ interacting zinc finger protein 3)
- MAP3K9 (mitogen-activated protein kinase kinase kinase 9)
- RAB3IP (RAB3A interacting protein)
- SPTBN2 (spectrin beta, non-erythrocytic 2)
- ADGRL3 (adhesion G protein-coupled receptor L3)
- LRP2 (LDL receptor related protein 2)
- NOS1AP (nitric oxide synthase 1 adaptor protein)
- GALNT13 (polypeptide N-acetylgalactosaminyltransferase 13)
- IGDCC3 (immunoglobulin superfamily DCC subclass member 3)
- ERBB4 (erb-b2 receptor tyrosine kinase 4)
- PRTG (protogenin)
- STOX2 (storkhead box 2)
- MSI1 (musashi RNA binding protein 1)
- ZNF704 (zinc finger protein 704)
- PCDHAC2 (protocadherin alpha subfamily C, 2)
- CHD7 (chromodomain helicase DNA binding protein 7)
- TOX3 (TOX high mobility group box family member 3)
- FREM2 (FRAS1 related extracellular matrix 2)
- PLCH1 (phospholipase C eta 1)
- CNTN1 (contactin 1)
- PCDHA8 (protocadherin alpha 8)
- IGSF11 (immunoglobulin superfamily member 11)
- FUT9 (fucosyltransferase 9)
- ELAVL2 (ELAV like RNA binding protein 2)
- ARHGEF26 (Rho guanine nucleotide exchange factor 26)
- DCLK1 (doublecortin like kinase 1)
- PTPRZ1 (protein tyrosine phosphatase receptor type Z1)
- PCLO (piccolo presynaptic cytomatrix protein)
- JPH3 (junctophilin 3)
- ACVR2B (activin A receptor type 2B)
- ROBO2 (roundabout guidance receptor 2)
- PCDHAC1 (protocadherin alpha subfamily C, 1)
- MAPK4 (mitogen-activated protein kinase 4)
- PLEKHH1 (pleckstrin homology, MyTH4 and FERM domain containing H1)
- PCDHA11 (protocadherin alpha 11)
- ENAH (ENAH actin regulator)
- CNTNAP2 (contactin associated protein 2)
- NOL4 (nucleolar protein 4)
- SEMA6A (semaphorin 6A)
